Scaphycephaly
Homo sapiens, DisGeNET, curated associations

UMLS: C0265534
Class: Congenital Abnormality

Associated genes (16):
- TWIST1 (twist family bHLH transcription factor 1): score 0.62; CTD, ORPHANET; 2 papers
- ERF (ETS2 repressor factor): score 0.50; CTD, ORPHANET; 1 papers
- SMAD6 (SMAD family member 6): score 0.50; CTD, GENOMICS_ENGLAND; 1 papers
- ALX4 (ALX homeobox 4): score 0.50; CTD, ORPHANET; 1 papers
- FGFR2 (fibroblast growth factor receptor 2): score 0.41; CTD; 3 papers
- BBS9 (Bardet-Biedl syndrome 9): score 0.40; CTD; 1 papers
- IFT122 (intraflagellar transport 122): score 0.40; CTD; 1 papers
- NELL1 (neural EGFL like 1): score 0.31; CTD; 1 papers
- BMP2 (bone morphogenetic protein 2): score 0.30; CTD; 1 papers
- EFNB1 (ephrin B1): score 0.30; CTD; 1 papers
- EZH2 (enhancer of zeste 2 polycomb repressive complex 2 subunit): score 0.30; CTD; 1 papers
- FGFR1 (fibroblast growth factor receptor 1): score 0.30; CTD; 0 papers
- TCF12 (transcription factor 12): score 0.30; CTD; 1 papers
- ZIC1 (Zic family zinc finger 1): score 0.30; CTD; 0 papers
- WDR35 (WD repeat domain 35): score 0.30; CTD; 1 papers
- FREM1 (FRAS1 related extracellular matrix 1): score 0.30; CTD; 0 papers
